Organism: Mus musculus
Source: miEAA, GO Annotations indirect mature

microRNAs (2):
mmu-miR-301b-3p, mmu-miR-421-3p

microRNA set: endothelial cell-cell adhesion (GO:0071603)
